Organism: Homo sapiens
Source: Harmonizome dataset Achilles Cell Line Gene Essentiality Profiles
Set type: cell line
Association: gene-cell line associations by sensitivity of cell line to gene knockdown
Measurement: relative cell proliferation

Increased fitness (172):
POMGNT1, MID1, RASL10B, SPR, NKX2-2, PRODH, TRIM23, PEDS1, ZNF775, ADAMTS6, DRD3, DEFA3, DDX52, MYL7, FOXC1, NFYB, TADA3, KDM4A, UBR5, HOXC10, LSM6, RIMS3, IGFBP6, RPL7, NFE2L2,
IFIT3, ERP44, KIR2DL1, PDE6B, RTRAF, GNAT1, BAG4, MAD1L1, EIF2AK3, LAD1, HTR4, TAL1, SLC2A1, STIL, IRX6, UGT2B17, COG2, RICTOR, SIRT3, PYCR2, PIK3CG, EPCAM, HACL1, SLC22A7, KDM2A,
PPP1CA, SCN5A, YPEL2, PRPF3, ARG2, POM121C, TRIP6, CTSE, AFF1, TESMIN, ANGPT2, PDILT, AOX1, PLCB4, CCNC, EBP, B4GALT2, GMPR, SLC12A8, BCORL1, MEF2C, LENG8, KRT6A, FABP1, PHKB,
NUDT6, DRD4, MED16, RPS6, BRWD1, TBX4, ADCY2, ZNF555, CELA1, TBC1D8, FGG, ADAM12, ARL1, HTR2B, SLC13A1, ATP5F1D, AFP, TMEM33, RAP2C, USP49, DGKQ, NFIB, TNFSF14, HSPA14, ITGA6,
HELLS, NLK, SRBD1, PTGFR, BRAF, OGFOD1, COPS5, RAX2, HNRNPA2B1, PREX1, RALGAPA1, CHFR, USO1, RNMT, FBXL19, CACNB4, MDH1B, APOA5, ACP7, STX5, EFEMP1, NOTCH3, PRKCI, KIF1B, ZNF560,
RHPN1, QSOX1, UBQLN4, PDCD1, ETV1, APOC3, TECTA, ALDH3B2, CNTRL, FOXD1, PLPPR1, CSK, HPGDS, ADAT3, PPP1R14C, CLSTN2, CHD5, FOXD3, CD248, SERPINA2, MOCS2, INA, PIN1, TRAT1, RAP2A,
USP32, SRPRA, PLOD3, WNT2B, PA2G4, INHBC, KRT23, CRLF3, CBS, H2AX, KCTD10, SYT7, SREBF1, S1PR2, SETBP1, GLUD2, SHOX, DPP7, TAS1R2, ZNF513, SSTR2, ATXN10

Decreased fitness (144):
CACNA2D4, ELMO3, USP17L1, HSD17B1, ACOX1, SERPINB5, USP17L3, ATF7, HLA-DRB5, ST6GALNAC4, PRSS36, GTF3C1, PCDHGA10, RNF40, PTPA, EGFR, SFTPB, CLDN8, WSB2, PDXK, SLC33A1, TNFRSF8, TRPC4, EDN1, IDH2,
IFNA16, KRT12, HNF4G, UQCRC2, GRIN3A, ATP6V0E1, EGR2, ARAP1, OR4K17, CCNJ, TNS3, ATF7IP2, RASSF3, NAA25, USP17L5, ZNF345, SEPTIN3, PRKACG, FBXO5, MT3, TATDN2, UBL7, MRPL12, LAMA2, SERHL,
KAT5, GTF2IRD1, GDF11, GPS1, SEMA6D, LAMP2, CYC1, TBC1D25, OR52W1, CDK10, GPR35, PRDM2, SPRYD7, EXO1, ELOB, KLK1, TMED7, ALG1L1P, SMG1, NAPA, EIF2B2, ALG12, ZNF146, GCNT2, ISX,
GSK3A, ENC1, YEATS4, IGSF8, LRSAM1, ABCA6, SLC4A7, BRAP, CLTA, PPT2-EGFL8, PIP5K1C, PLA2G7, ALG1L2, GNA14, PMF1-BGLAP, JMJD6, NOXA1, C1QA, HBE1, GTPBP4, IL17RE, PIR, DCN, ZBTB22, FXYD1,
SCO2, SYNJ2, THBS1, SLC25A22, COX7B2, ZP3, RAPGEFL1, TIAM1, VN1R5, ENTPD2, ACSL3, DHPS, RHCE, INTS3, FOXL2, SLC3A2, ID4, SLC7A5, PTGR3, PSMD14, RAB21, CAP1, OXSR1, USP6, SLC17A5,
SFXN1, OR1B1, PPM1D, MMP15, ZNF788P, BCL2L1, ZBTB33, DRG2, LDHB, PRPF18, NR2F6, NDST1, PIK3R5, HLA-DRB4, USF2, IFNA17, SRP19, PRKD3, TNS1

Set: HCC827GR5
cell line derived from lung (Cancer Cell Line Encyclopedia)
